FETUB (Homo sapiens): relations recorded in curated interaction databases

FETUB interacts with CREB3L1 (IntAct/BioGRID) [PMID 32296183]; DARS2 (IntAct/BioGRID) [PMID 32296183]; EBP (IntAct/BioGRID) [PMID 32296183]; ERGIC3 (IntAct/BioGRID) [PMID 32296183]; HNF4A (BIND) [PMID 14988562]; HSD17B13 (IntAct/BioGRID) [PMID 32296183]; LMNA (BioGRID) [PMID 24623722]; MTIF3 (IntAct/BioGRID) [PMID 32296183]; UBC (BioGRID) [PMID 23314748].